# Distended Pericardium MP:0000292

Organism: Mus musculus
Source: Enrichr library MGI Mammalian Phenotype Level 4 2024
Set type: genes associated with a phenotype
Resource: http://www.informatics.jax.org/

Genes (53):
Adam10 Ankrd17 Aph1a Cdh2 Cdh5 Cflar Ctbp2 Cyp26a1 Disp1 Efnb2 Elp1 F2 F2r F3 Fn1 Foxo1 Gtf2i Gtf2ird1 Hand2 Ift88 Jag1 Jarid2 Kif3a Kif3b Lmo2
Map2k5 Mapk7 Mecom Mib1 Ncstn Nf1 Myc Notch1 Nr6a1 Paxip1 Pip5k1c Pofut1 Ppp1r35 Ppp3r1 Ptprj Raf1 Rasa1 Slc8a1 Smad1 Smn1 Smo Sos1 T Tal1 Tbx4
Tmod1 Ubp1 Wnk1
